# INTELLECTUAL DEVELOPMENTAL DISORDER WITH GASTROINTESTINAL DIFFICULTIES AND HIGH PAIN THRESHOLD

Organism: Homo sapiens
Source: Rat Genome Database disease ontology annotations
Evidence codes: IAGP association of genotype and phenotype

An autosomal dominant syndromic neurodevelopmental disorder characterized by delayed psychomotor development, intellectual disability with speech delay, and behavioral abnormalities. Most patients have variable additional features, including feeding and gastrointestinal difficulties, high pain threshold and/or hypersensitivity to sound, and dysmorphic features, including mild facial abnormalities, strabismus, and small hands and feet. (OMIM)

Genes annotated directly (1):
- PPM1D (protein phosphatase, Mg2+/Mn2+ dependent 1D): IAGP from ClinVar; IAGP from OMIM; IAGP from ClinVar PMID:17932621; 4 more

Identifier: DOID:9004839
Synonyms: IDDGIP; Jansen-de Vries syndrome; JDVS
Parent terms: is a intellectual disability; is a gastrointestinal system disease; is a Pain; is a Congenital Pain Insensitivity; is a Psychomotor Disorders
